Organism: Mus musculus
Source: DoRothEA, low-confidence levels D and E
Confidence scale: A (highest, curated) to E (lowest, predicted from motifs or co-expression)

Confidence E, negative mode of regulation (411):
Adnp2, Akap8, Akap8l, Ambra1, Ankhd1, Ankle2, Ankrd13c, Arhgap17, Arhgef7, Arid1b, Arid2, Arid4a, Arid4b, Arih1, Armc8, Arnt, Arpc1a, Arv1, Asb14, Asxl1, Atf7, Atg2a, Atg2b, Atn1, Atp5mc3,
Atp5pf, Atxn2, Atxn7, AW554918, B3gat2, Bach2, Bard1, Baz2a, Bptf, Braf, Brd1, Brd4, Brwd1, Brwd3, Cacul1, Casc3, Cblb, Ccar1, Cdk11b, Cdk17, Cdk2, Cdkn1b, Celf1, Cep57, Cep95,
Cers5, Chd2, Chd6, Cinp, Cisd3, Cnot2, Cnot9, Coa3, Commd8, Cops7a, Cox16, Cpne1, Crebrf, Crtc2, Ctdspl2, Cyb561d2, Cyld, Cyth1, Dcaf5, Dcaf8, Ddhd1, Ddt, Ddx19a, Ddx19b, Ddx20,
Ddx39b, Ddx42, Ddx46, Ddx47, Dennd6a, Dgkh, Dhx36, Dicer1, Dlgap4, Dmac1, Drd4, Dvl3, Echs1, Edrf1, Eif4e2, Eif4enif1, Elk4, Ell, Emsy, Entpd4, Entpd4b, Exosc10, Fahd1, Fam131a, Fbxl20,
Fbxo42, Fbxo7, Fbxw7, Fhip2a, Fnbp1, Fnbp4, Fnip1, Foxj2, Foxj3, Foxk1, G2e3, Gabarapl1, Gabpb1, Gan, Gapvd1, Ggnbp2, Gigyf2, Glrx5, Gnl1, Gon4l, Gon7, Gpatch1, Gpatch8, Gripap1, Gtf3c2,
Gtf3c6, Gtpbp1, Heca, Hmgxb4, Hnrnpa3, Hnrnpd, Hnrnpdl, Hnrnph1, Hnrnpl, Ilf3, Ino80d, Inpp5d, Ist1, Jarid2, Jmjd1c, Kansl1, Kansl3, Kat6a, Kdg4, Kdm3a, Kdm5a, Kdm5b, Kdm5c, Kdm7a, Klhl24,
Kmt2a, Kmt2e, Kpna6, Larp4b, Lemd2, Lmbr1l, Lonrf3, Lrch1, Lrch3, Lrig2, Lrrfip2, Lsm1, Lsm3, Ly6g5b, Maml1, Map4k5, Mapk8, Marchf6, Maskbp3, Mau2, Mcph1, Mdh1, Mdm4, Mecp2, Med28,
Mef2d, Mettl22, Mideas, Mrpl13, Mrpl15, Mrpl57, Mrpl58, Mrps16, Mrps18c, Mrps28, Mrps33, Mrps7, Mrrf, Mtf2, Mtmr3, Mtpap, Mtr, Mxd1, N4bp2l1, Naa16, Naa25, Napb, Ndufa8, Ndufb6, Ndufc2,
Nemp1, Nfrkb, Nfx1, Nipbl, Nktr, Nono, Npat, Npc1, Nr1d1, Nr2c1, Nr2c2, Nsd3, Nup107, Oga, Ogfr, Orc2, Osbpl2, Otud7b, Ovgp1, Oxsr1, Pafah1b1, Pan3, Patl1, Paxbp1, Pde8a,
Phc3, Phf1, Phf12, Phf13, Phf20, Phf21a, Phf3, Phf8, Phip, Pias2, Pip4p1, Pip5k1a, Pnisr, Pom121, Pop4, Pou2f1, Pou6f1, Ppcs, Ppme1, Ppp3cc, Ppp4r3a, Ppp6r3, Pradc1, Prdm2, Prdx3,
Proser3, Prrc2c, Psmd11, Ptbp2, Ptk2, Pum1, Qrich1, R3hcc1l, Rab21, Rad54l2, Rbm15, Rbm25, Rbm28, Rbm33, Rbpj, Rbsn, Rc3h1, Rcor3, Reps1, Ric1, Rictor, Rif1, Rlf, Rlim, Rnf168,
Rnmt, Ro60, Rpain, Rsbn1, Rsrc2, Rubcn, Safb, Samd4b, Sap130, Sarnp, Sart3, Saxo4, Scaf4, Sdhb, Sec24b, Sec61a2, Senp5, Senp6, Sestd1, Setd2, Setd5, Setdb1, Sf1, Sik3, Sin3a,
Sipa1l1, Slc3a1, Smad4, Smarcc2, Smchd1, Smim30, Smurf1, Snhg4, Snrpa1, Snrpc, Snx27, Spag9, Spen, Srgap1, Srrm1, Srsf11, Srsf4, Ss18l1, Stk4, Supt5, Supt6, Supv3l1, Taf1, Taf15, Tapt1,
Tbc1d12, Tbc1d15, Tbc1d25, Tbk1, Tbx19, Tent4a, Tex10, Thoc2, Timm8b, Tlk2, Tnks, Tnrc6b, Tpp2, Traf6, Trappc2, Trim33, Trp53inp1, Trpc4ap, Tspo, Tsr3, Ttc17, Tulp3, Tut4, U2af1, Ubap2,
Ubap2l, Ube2h, Ube2r2, Ubr2, Ubr4, Ubr5, Ubxn7, Ufd1, Uhrf2, Uimc1, Ulk1, Upf3b, Uqcr10, Uqcr11, Uqcrq, Usp24, Usp3, Usp31, Usp36, Usp47, Usp48, Vps53, Wac, Wdr33, Wdr70,
Wdr91, Whamm, Wtap, Xpc, Xrn1, Xtbd1, Ypel2, Ythdc1, Yy1, Zbtb20, Zbtb43, Zbtb44, Zc3h11d, Zc3h6, Zfp143, Zfp160, Zfp318, Zfp36l1, Zfp36l2, Zfp445, Zfp451, Zfp516, Zfp592, Zfp609, Zfp791,
Zfx, Zfy1, Zfy2, Zfyve1, Zhx2, Zkscan14, Zkscan16, Zkscan17, Zkscan8, Zmym2, Zswim6

Transcription factor: Gatad2b (GATA zinc finger domain containing 2B)
